Organism: Sus scrofa
Source: Gene Ontology annotations
Aspect: cellular component
Evidence codes: IEA electronic annotation

Genes annotated directly: located in, IEA (6):
CHMP5, CHMP6, CHMP2A, CHMP1A, CHMP2B, CHMP4A

GO term: amphisome membrane
Any membrane that is part of an amphisome.
Identifier: GO:1904930
Parent terms: is a autophagosome membrane; part of amphisome
